ZNF483 (zinc finger protein 483)
Homo sapiens, ChEA3 tissue library, skin

Content: genes co-expressed with the factor in samples of this tissue

Co-expressed genes (300):
ZNF320, B3GALT1, SUZ12P1, TRIM72, MIR9-1HG, ZNF66, CSF2RA, ANKS4B, SYT12, RHD, AFMID, CD3G, ALG14, ZNF397, NIFKP4, GRIA4, PCDHB1, ZNF333, TFAP4, PGBD4, ZNF850, LLNLF-187D8.1, MS4A10, MYO3B, TBR1,
PPIL6, H2BC26, MMACHC, NANOG, KCNMB1, CNR2, STK31, GDPGP1, RP11-451G4.2, GPLD1, GCM1, CELF5, HIF3A, ZNF578, ATP8A2, SFI1, C16orf54, TRIML2, FAM110D, CRB1, CACNA1A, ZSCAN2, CDKL1, RP11-354K4.1, FAM124A,
ARHGAP44, JADE1, SLC25A48, SYCP3, ZNF268, AC091493.1, RPS2P45, ZNF414, DPPA4, AC008686.1, LRRC37A, ABC7-42418200C9.1, SERAC1, CACNA1D, GPR35, SLC29A4, SHOX, RP4-569D19.5, DPP6, PCNX2, PDE11A, RP5-928E24.4, AC083899.1, ADRB1, SLC26A4,
DAW1, ARID3A, CNKSR2, LRRC4C, RP11-628J14.1, SIAE, ZNF527, XKR4, ZNF90, CELF4, HTATSF1P1, CTA-415G2.2, LMO3, CNDP1, PPIAL4G, RPS3AP46, CTC-550B14.10, OPRK1, HNRNPA1P54, WNK3, RND1, AICDA, RP11-397K18.1, BTBD7P1, RP11-427P5.2,
ZNF688, ZNF724, TMC5, RP13-362E11.3, NDUFB8P1, SCRG1, MS4A2, FOXB1, MARVELD2, GBP1P1, RSRC1, ZNF891, KLLN, CFAP157, ZNF70, SCUBE1, CTD-2062F14.2, MTHFD2P1, EFR3B, MTND2P14, RSKR, SULT1A1, TRIM41, RPL7AP72, PIGX,
ZNF200, RP11-820K3.2, LILRA5, HMGN1P14, DRAXIN, RP11-503N18.5, MOGAT3, RP11-44M6.3, RP11-390F10.3, PCDHGB6, MARVELD3, ZSWIM1, HES7, U2AF1L4, RP5-994D16.11, MTCO1P35, ACVR2B, USF1, RP11-453N3.7, AMER3, DLX6, CCNC, SSTR2, ZNF714, EMX2,
DDX25, SIX3, IBA57, TIPE1, PEAK3, ZNF652, HNF1B, ATCAY, ZBTB8B, PCSK6, NEK5, AC004386.4, RND2, LRRC74B, UBTFL11, MDGA2, CTC1, GPALPP1, RP11-154D6.2, DNASE1, PRELID3BP2, RP5-1155K23.4, MICOS10P4, PIAS2, RP5-1106H14.1,
RP11-350G24.2, KB-1980E6.2, AC083939.1, ZNF525, CTC-575C13.3, CEP152, CECR2, MRPS21P7, RNFT2, AP3B2, RP6-14C6.3, ZNF101, C9orf78, TET1, PCDH17, PTGIR, SS18L2P2, RPGRIP1, FGF12, GPR83, RP11-65E10.1, FILIP1, IL1RAPL1, RP11-324E6.4, AC005176.1,
RP1-34L19.1, RP11-578F21.13, CTD-3093M3.1, RPL32P35, CDCA4P3, FCF1P9, RP11-21I4.4, NOVA1, RP11-358N4.5, LYPD4, RP11-484L7.1, REXO1L5P, IGHVII-49-1, PIWIL2, CEBPZOS, NOX4, RP11-32D4.1, LA16C-2F2.5, IGHVII-22-1, ZNF462, JAKMIP2, RP11-326A19.2, FTH1P14, NEK8, CTC-281M20.3,
METTL16, RP11-856M7.7, RP11-1081L13.5, RIMS2, RP1-203C2.2, RP11-213L8.1, ZNF285, PPM1N, TSPY14P, NUGGC, USP9YP18, GS1-309P15.3, RP11-111A24.1, RP11-677O4.5, RP11-44I10.5, PAH, IGHD2OR15-2A, IGHD2OR15-2B, LGI1, AC010141.1, RP11-565H13.3, ZNF506, SALL4, USP9YP23, MTCO3P35,
CCNB3P1, H2ACP1, TSPY25P, MTND5P22, EMC3-AS1, IGLVIV-53, IGKV3OR2-5, AC002429.5, SLC60A2P1, CRYGGP, RP11-483E23.5, AC007136.1, RP11-407A16.8, FXYD6P3, USP9YP29, RP11-148O7.2, AC097463.2, IGLVIV-66-1, TRAPPC2P8, RP11-536P16.8, IDO2, RP11-5C23.4, RP11-185J20.2, RP11-475F14.1, OR2A41P,
TEX15, LSM1P2, AC006133.3, BTG4P1, RP11-332E19.1, STXBP4, RP11-370P15.1, CTD-2206N4.1, TSPY24P, MTND4LP3, RP11-192I24.1, RP11-147B8.2, RP11-586K12.7, HINT3, FBXO48, RP11-762J3.1, RPL37P21, RP5-837O21.8, DCLRE1C, UBDP1, RHOXF2B, ZNF100, IGLVI-42, KB-1582A10.2, RP11-463J7.1
